microRNA: gga-miR-23b-3p
Species: Gallus gallus
Database: miRDB v6.0
Method: targets predicted by MirTarget, scored from 50 to 100; a score above 80 is most likely real

Predicted targets, score 80 to 90 (211):
ABRAXAS2 ACP1 ACSM3 ADGRL2 ADNP ALG10 ANGPT2 ANKIB1 ANKMY2 ANKRD44 ANO5 ASNS ATP10B ATRN B3GNT5 BMPR1A C1QTNF3 CA2 CALB1 CAMLG CAPN5 CCDC173 CCM2 CCNL2 CDK17
CELF2 CEMIP2 CEP128 CEP57 CHD7 CMTR2 COQ7 CPEB2 CPSF6 CTSL2 CTTNBP2NL CUL3 CXCL12 CYP4B7 DBX2 DCAF17 DCBLD2 DGKE DHX15 DMXL1 DPH6 DUSP5 EDEM2 ELAVL4 ELF1
ELF2 ELL2 ENC1 EP400 EPG5 EPHB2 ERBIN ERG ETV1 EXOC3L4 FAM117B FBXL21 FNBP1L FRA10AC1 FZD3 GABRA1 GCNT1 GGH GLRX5 GOPC GPAM GSK3A GYG2 HIVEP2 HMGB2
HTRA3 INO80D INTU IRF1 JMJD1C KBTBD8 KCTD21 KDM7A KIAA1549L KLHL15 LBR LDB3 LNX1 LOC423240 LONRF3 LPIN2 LRIG1 M6PR MAP3K8 MAP7 MAPRE1 MARCHF1 MBTD1 MEF2A MFSD11
MKRN4P MTUS2 MYH10 MYH1B MYH1D NCOA1 NCOA2 NFILZ NGLY1 NKX3-2 NLGN1 NUAK1 OLA1 OSBPL8 PDPK1 PDXDC1 PEX11A PIP4K2B PJA2 PLEKHO2 PODN PPP1R12A PPP1R3B PPP2R5E PPP4R2
PRTG PTPN21 PTTG1IP2 RAB10L RAB39B RADX RASA3 RASSF8 RBM25 RBM47 RGS8 RNF38 RORA RRAGC RTF1 SBNO1 SCN2A SEC14L1 SEC23IP SEMA4B SEMA6D SENP2 SEPTIN2 SERPINE2 SETD2
SHROOM2 SLC35A5 SLC35E1 SLC37A1 SLC46A1 SLC5A1 SMCHD1 SMPDL3A SMS SMURF2 SNAPC1 SNN SOCS6 SPAST SPATA5 SSH2 ST6GALNAC5 STRADB SUCLA2 SYS1 TBCCD1 TBCK TENM1 TGFBR3 TLK1
TM9SF2L TMED5 TMEM128 TMEM161B TMEM33 TMEM38B TMEM70 TNKS2 TNRC6C TOP1MT TRHDE TRIL TRIM36 TRPM5 TSLIG3B TXLNG UBE2D1 UBE2O UGGT2 UPF1 USP12 VAPA VSTM2A WBP2 WDR4
WDR41 WNK1 YWHAH ZBTB2 ZBTB25 ZC3H13 ZCCHC2 ZCCHC24 ZCCHC6 ZDHHC17 ZNF423

Predicted targets, score 90 to 100 (125):
ADAMTS6, ADGRL4, ADPGK, AGO3, ANKRD50, ARHGAP5, ARNT2, ASXL3, ASZ1, ATP11C, AUH, AUTS2, BCL11A, BNIP3L, C6orf62, CASD1, CBLB, CCNT2, CFAP36, CFL2, CHIC2, CLCN3, CNR1, COL4A1, CTCF,
CTNNAL1, DCBLD1, DENND5A, DNAJC6, ETNK1, FADD, FAF1, FAM126B, FAM234B, FGD4, FOXP2, FRMD5, FUT9, G3BP2, GGNBP2, GRM5, HDAC9, IDS, INTS6, IQCC, ITGA4, KCNS2, KDM6A, KLF3, LAMP1,
LRP12, LRRC40, MAP3K1, MAP3K5, MAP4K4, MCFD2, MIA2, MICU3, MLK4, MTMR10, N4BP2, NEK6, NKX2-1, NOL4, NR6A1, NUP50, PDE4B, PDE7A, PIK3R3, PLCXD3, PNRC1, PRKCH, PRMT1, PTBP3, RAD21,
RALB, RASA2, RBM27, RNF145, RNF180, RNF43, ROR1, SATB1, SEH1L, SERINC5, SESN3, SIX5, SLC16A6, SLC2A9, SLC4A4, SPATA18, SPIN1L, SPOPL, SS18L2, ST13, STK4, TAB3, TBC1D9, TECPR1, TENT5A,
THAP12, TJP1, TMEM170A, TMPO, TNFAIP3, TNPO1, TOP1, TOX, TOX3, TPPP, TTC7B, UBE2R2L, USP33, VGLL3, WASF3, WDR37, WDR70, ZBTB18, ZBTB42, ZBTB44, ZFAND4, ZFHX4, ZNF292, ZNF652, ZNF839

Transcript models since retired from RefSeq, score 80 or more (208):
XM_003641244, XM_004936108, XM_004936109, XM_004936666, XM_004937316, XM_004938814, XM_004938815, XM_004939307, XM_004939917, XM_004940878, XM_004940879, XM_004940880, XM_004940884, XM_004941203, XM_004941209, XM_004941554, XM_004941945, XM_004942746, XM_004943956, XM_004944286, XM_004945102, XM_004947264, XM_015275173, XM_015276381, XM_015276405,
XM_015276406, XM_015276407, XM_015276408, XM_015276409, XM_015276699, XM_015276702, XM_015277319, XM_015277800, XM_015277805, XM_015278191, XM_015278277, XM_015278278, XM_015278478, XM_015278650, XM_015278887, XM_015278888, XM_015278889, XM_015278976, XM_015278977, XM_015278979, XM_015278981, XM_015279120, XM_015279150, XM_015279206, XM_015279343,
XM_015279350, XM_015279361, XM_015279367, XM_015279369, XM_015279374, XM_015279375, XM_015279386, XM_015279387, XM_015279396, XM_015279789, XM_015279794, XM_015279796, XM_015280341, XM_015280344, XM_015280585, XM_015280829, XM_015280830, XM_015280831, XM_015280833, XM_015280834, XM_015281423, XM_015281424, XM_015281426, XM_015281427, XM_015281926,
XM_015281927, XM_015282610, XM_015282611, XM_015282612, XM_015282613, XM_015282619, XM_015282673, XM_015282674, XM_015282979, XM_015283145, XM_015283465, XM_015283627, XM_015284104, XM_015284199, XM_015284200, XM_015284488, XM_015284630, XM_015284635, XM_015284690, XM_015285293, XM_015285295, XM_015285296, XM_015285297, XM_015285352, XM_015285434,
XM_015285483, XM_015286512, XM_015286513, XM_015286681, XM_015286808, XM_015286809, XM_015286890, XM_015287339, XM_015287398, XM_015287892, XM_015287981, XM_015287982, XM_015287983, XM_015287984, XM_015287987, XM_015287988, XM_015287990, XM_015288010, XM_015288220, XM_015288348, XM_015288349, XM_015288595, XM_015288813, XM_015288966, XM_015289410,
XM_015289446, XM_015289465, XM_015289467, XM_015289468, XM_015289593, XM_015289608, XM_015289631, XM_015289633, XM_015289634, XM_015289635, XM_015290375, XM_015290449, XM_015290450, XM_015290451, XM_015290453, XM_015290455, XM_015290456, XM_015290457, XM_015290718, XM_015290799, XM_015290892, XM_015290912, XM_015290913, XM_015290914, XM_015290941,
XM_015290942, XM_015291052, XM_015291112, XM_015291415, XM_015291416, XM_015291652, XM_015291653, XM_015291654, XM_015291656, XM_015291658, XM_015291659, XM_015291728, XM_015291937, XM_015291940, XM_015291941, XM_015291942, XM_015291943, XM_015291944, XM_015291945, XM_015291947, XM_015292041, XM_015292197, XM_015292248, XM_015292714, XM_015292729,
XM_015292730, XM_015293518, XM_015293519, XM_015293637, XM_015293897, XM_015294014, XM_015294172, XM_015294268, XM_015294295, XM_015294314, XM_015294488, XM_015294492, XM_015294493, XM_015294798, XM_015295291, XM_015295360, XM_015295361, XM_015295365, XM_015295366, XM_015295367, XM_015296049, XM_015296103, XM_015296363, XM_015296484, XM_015299519,
XM_015300252, XM_015300256, XM_015302242, XM_414420, XM_415619, XM_415687, XM_416018, XM_424021
